Organism: Homo sapiens
Source: DSigDB
Evidence: text mining of abstracts

Genes named with it (8):
- SLC25A20 (solute carrier family 25 member 20): PMID 24121122, 23532768, 23268926, 20686338, 20963689, 20733039
- HLP (hyperkeratosis lenticularis perstans): PMID 21664292, 21664292, 23667566, 22333269, 20832446
- IKZF1 (IKAROS family zinc finger 1): PMID 23587809, 20177667, 22293297, 22033380, 24989287, 22685432
- CYP2B6 (cytochrome P450 family 2 subfamily B member 6): PMID 24611729, 23604141, 23667566, 20667828, 20832446
- SLC52A2 (solute carrier family 52 member 2): PMID 24121122, 24727216, 22559005, 20686338, 20201778, 21433056
- CYGB (cytoglobin): PMID 23340899, 22564764, 21963961, 19858067, 20845962, 23604141
- TRPM2 (transient receptor potential cation channel subfamily M member 2): PMID 22293297, 23532768, 21587268, 23801245, 23376831, 20064552
- CYP2C8 (cytochrome P450 family 2 subfamily C member 8): PMID 22807255, 19858067, 23667566, 23667566, 23667566, 24239969

Compound: clotrimazole
